Organism: Homo sapiens
Source: miEAA, NPInter mature

microRNAs (19):
hsa-miR-665, hsa-miR-16-1-3p, hsa-miR-542-3p, hsa-miR-424-5p, hsa-miR-4770, hsa-miR-503-3p, hsa-miR-28-3p, hsa-miR-214-5p, hsa-miR-103a-2-5p, hsa-miR-31-5p, hsa-miR-143-3p, hsa-miR-15b-5p, hsa-miR-3064-3p, hsa-miR-6504-3p, hsa-miR-497-3p, hsa-miR-195-3p, hsa-miR-6088, hsa-miR-489-3p, hsa-miR-491-3p

microRNA set: HAGHL
